CTCF GM12874 HG19
Homo sapiens, ChEA3, ENCODE ChIP-seq library

Content: genes bound by the factor in one ENCODE ChIP-seq experiment

Putative targets (1881):
SERTAD2, ELAVL4, PTBP3, SNAR-G2, GDE1, DACT1, ZFAND5, HS3ST1, MAP3K1, HS1BP3, CISD3, SRM, EZR, EEF2K, TBC1D14, EXPH5, CCBE1, NCOA3, ZC3H6, C2CD5, IL6R, GPBP1L1, METTL2B, TIMM8B, PKIG,
CHRNE, RANGAP1, SMARCC2, UBXN2B, KLHL6, KIF5A, RPL26, CREB3, ZNF691, DUSP4, TTC7B, VPS26A, NUP43, RAB21, GOLPH3, DPH6, PFDN2, TDRD7, SLC38A10, RAB14, TMEM18, POU2F1, GYG1, ZC3H13, MTHFD1L,
ISOC1, EPN2, ODAD3, CPNE3, CD80, YLPM1, NOC4L, ZNF841, PIN1, SERPINB9, SLC60A2, DYNC2H1, KMT2E, NUS1, CFAP251, PDS5A, SLC37A2, SNX10, RPP40, USP2, RETREG2, CPSF1, LIMD2, LRRK2, H3C2,
HACD1, PDGFD, COX8C, RNF7, TEX261, CSRNP2, ZNF280C, DGAT1, CELF1, HCN3, NCBP2, LRRC20, WIPF2, SCARB1, PRPF6, MKNK2, OGFRL1, SPPL3, RPP14, DRC2, EXT2, TPH2, SCO1, RTN3, PISD,
ABHD3, PNPLA4, ALOXE3, ALDH2, SUSD1, MOB1B, RAD1, PRICKLE3, NOL3, FLNB, HADHA, NBPF10, FAM225B, MIR148A, RPIA, ZNF337, POPDC1, CYP7B1, CCDC88A, FAM47E-STBD1, FBXO46, CACNG7, ARSK, RSAD1, ST3GAL5,
PDE4A, HECTD2, G6PC3, PSD3, GLIS3, PRELID1, ADCK5, SIRT4, TPD52L1, PARL, ULK3, TRAF1, PLEKHH3, MRPL17, PXDC1, ACTA2, IKZF3, SNAI3-AS1, IKBIP, CIAO3, NFKBIA, MAN2A1, RASGEF1C, DHPS, PIGF,
SP4, SNORD50A, MAN1A1, ANXA2P2, RND3, WFDC10A, DDX20, TSFM, FTSJ3, ENTPD4, ADSS2, ZNF786, PPP1R7, SLC37A3, HEXB, UTP25, NCOR1, CLCF1, ZNF555, ANKRD20A5P, ROR2, VPS8, TMA7, SLC2A8, ANAPC2,
PRDM1, WWC3, INPP4A, CDC42SE1, CSPP1, MDC1, RGMB, EXD1, TOMM6, RINT1, UBA6, MIR155HG, GALNT4, MAP3K5, NPR1, ERICH6, RAB24, CLTB, SNHG11, NFKBIL1, FXR1, BTC, GPSM2, TRAPPC6A, SRSF3,
NIT1, SLC17A9, ITPKC, NOB1, TBX21, CCDC127, LMBR1L, ZNF554, FIBP, ELMO1, ERAP1, TTC33, DUSP5, PIK3IP1, CAPZA2, PANK2, YME1L1, PPP1R37, RPL36A-HNRNPH2, TTLL1, PALM3, NDUFA7, TCTN3, EHD3, FANCL,
GTPBP10, BIRC2, MIF4GD, NID1, VIRMA, SCAMP1, RWDD3, SELENOV, PXK, SRSF10, TRMT2A, DHX34, ATOX1, RHOT2, STXBP2, FAM124A, MELTF, PTPRE, PTK2, OTUD3, RPL22L1, MYO1D, KAT5, LAMC1, ACBD7,
SNRPD1, EP400, TOMM7, CIB2, FNTB, LMBRD1, CASP10, SLC9A8, MCIDAS, TFIP11, WDHD1, ROM1, NOP10, SLC25A15, RFXAP, ALCAM, CIBAR1-DT, ALG10, TIGD4, METTL2A, POLR2J2, FITM2, LRRC8C, ATP6V0B, MORN4,
USP15, MT1DP, TIPRL, MCFD2, RHOC, TALDO1, DDAH2, ZNF674, CREB3L4, HLCS, EXD3, STYK1, ZEB2, ARPC3, RUFY4, CEP20, MTCH2, HIBCH, REPS1, MARS1, ALKBH2, ZNF282, FUCA1, TBX1, TUBB6,
STOML1, RGS9, PTP4A2, SKIL, RELT, PRDM4, MPPED2, AANAT, NECAP2, MICAL3, CRTC3, MIR22, LRRC59, COG8, SLC25A48, PIK3R5, IFI35, SDHD, CTNNA2, LMTK2, ZBTB39, ATXN7L1, EMC9, DHFR, CEP135,
POLE, RPGR, NUDT18, HYOU1, COX15, PRKAG1, EMILIN2, PPP1CB, SLC9A5, ANKFY1, CNNM3, GPR160, METTL9, TMEM44, TMEM41B, FGF9, ETS2, H4C4, ABCC10, FMNL1, KCNH1, CADM1, LIMS1, MMP17, RNF141,
GPR176, TTC13, HPD, UBASH3B, RNF150, MZT2B, DNAJC9, CCPG1, LRIF1, PRDX5, ANP32B, TBC1D9B, ALPL, SGTA, TBC1D2B, FRG1, DIP2B, CCT2, BOLA3-DT, CCNJ, MCM3AP-AS1, ZNF594, PLCB3, GLTP, BAIAP2,
AGAP2, ITGA10, NFU1, FAM66C, SIDT1, ZNF221, CYB561D1, TRPC4AP, POLDIP3, ENDOG, RALGAPA1, MIR100HG, RNF146, RPL5, DNAJC11, CHCHD10, TMEM255B, ACTL8, KIFBP, ENOX1, XTBD1, TUBGCP6, RPL11, UCK2, HM13,
FAM149B1, ARL2-SNX15, BAX, REXO2, SLC35E2B, PCGF5, FCHO2, PRRC2C, TUBB4A, BECN1, ANKRD18DP, INPP5F, RP9P, UBE2Z, COA5, RNF224, FGFR4, MARCHF7, VTI1A, STX8, PRKCQ, ARF4, RBM48, TRIM37, SLC29A3,
TLCD1, HYKK, ADAM22, GABPB2, HES6, PIERCE2, RUFY2, THOC5, MNAT1, PRKAG2, WDR27, UBAC2, GSTZ1, CDKN2A, PIP5K1C, MIR4515, IQGAP2, ITGAV, CRLF3, TRIB3, GRK4, ELOVL7, CGRRF1, DEF6, TRAF6,
RGPD8, PKNOX2, ERO1B, HSPA4L, ZNF697, NOL7, GAB1, SNORD32A, MICALL1, CAB39, PPT1, SPATA2L, NTRK2, EIF4EBP3, ILK, CLOCK, PPIH, ACP2, MINDY2, MRM1, STAM2, ZNF783, RASGRP1, NUDT17, GHITM,
ACKR3, CD8A, MIR1322, DDX6, ST6GALNAC2, PRPF18, MDM2, ACTR3C, EHD1, ZNF607, MIR718, FBXO4, NOC3L, ZBTB33, BRF1, KDM3B, XPO5, TMEM116, GLB1L3, PAK1, ATP12A, ATP6V1G1, MIR449C, ZDHHC5, FSD1L,
MIEN1, GUSBP1, REEP5, SNX14, ZNF696, TTLL4, SOCS4, PRICKLE2, STX17, EIF1B-AS1, PERP, ATAD1, S1PR4, OMA1, JDP2, PTPN13, RSPH1, MARCHF5, TOR2A, CARM1, TUBE1, CASP7, PRKAA1, VPS13A, AHCYL1,
UBE2D1, TMBIM6, ZNF525, ALKBH5, MYH7B, EXTL3, SRP9, TSLIG3C, CALB2, OTUD1, N4BP3, NSMCE1, NBN, MED25, QRFP, SPG11, MYO18A, RAD51D, DPP9, GPKOW, NSMAF, GRAMD1C, B4GALT3, GRIN2C, ZFC3H1,
RNF144A, AADAT, TEN1, SLC19A1, IFT74, FYN, B3GLCT, PLEKHA8P1, CTR9, DGAT2, ITGB3, MAST1, SYCE3, XPNPEP3, SSNA1, COIL, RPL23AP82, NDUFV1, ERBB3, CCDC59, ABHD8, OSGEPL1, CGB1, SELENOT, IER2,
UBR7, GAB2, RPL10A, ZNRF2, LDB1, IGFBP4, TMEM208, FLT3LG, MTF2, SEPTIN2, PPARD, PPM1F, STAMBPL1, N4BP2, JMJD1C, NOTUM, SLC39A1, KIFAP3, MOB3B, USPL1, TLR1, POFUT1, RSPH3, H1-1, MRPL39,
MRPS2, SRSF9, SNX17, RMDN1, ZNF627, EXOSC1, BTBD6, VPS18, GAA, MIR3939, L3MBTL1, SLC19A2, ODAD1, FRA10AC1, KLF2, TMCO1, TWSG1, INKA2, ARMC5, SH3GLB1, VPS37D, KIF21A, TBC1D20, FAM201A, ZNF326,
IFT46, TRA2B, ACCS, POLR2D, STARD7, ERP29, CRAT, DHRS13, PDS5B, RTN4R, SVIP, SNORA17A, WIF1, PRSS30P, NRG2, CDC37L1, COQ10B, CHGB, RPL36A, GMFB, IRAK4, SMYD3, TMEM219, GAMT, F5,
ADPRS, KLHDC9, GPR156, ZCCHC4, ECD, NDUFB10, NSMCE4A, TMEM223, TRAF4, ALG13, ZNF771, GPCPD1, FAM78B, PPP2R5A, MFAP3L, DGCR6, SLC25A4, DIRC3, HSBP1L1, LIX1, NIPAL2, SCAF8, SLC12A5, CNOT7, ZNF772,
FAM8A1, MRGPRF, CCNG1, GTF2H2C, DUSP11, ARPP19, EPRS1, HAUS7, NDUFB11, DOCK9, ZC3H7A, EEF1AKMT2, MIR1260B, UBL7, PPOX, TMX1, RRS1, HSD17B6, THAP2, EEA1, MRPL12, FAM66B, CLDN1, SLC27A2, CAMLG,
EHD2, PIGH, MTIF2, TMEM179B, PRCD, SH3GL1, ATP9B, NCKAP1L, COG2, VCF1, MLH3, RAB12, RP9, MAP4K2, SKA3, MED4, NAAA, PCCB, GEMIN7, ZFP64, ZNF219, RBM45, EID2B, CYP4V2, RDX,
STEAP1, TOMM20L, MFSD6L, DRG1, AACS, BARX2, GEMIN4, SNAPC5, PHTF2, ARHGAP22, TBPL2, FLRT3, SAR1B, KCTD12, GALNT14, LIN7B, FBXW5, NPY2R, FBXO6, CCZ1B, NOL9, RAB18, EXT1, CHAC2, P4HTM,
LENG1, EXOSC3, PACC1, VPS13C, SLC36A1, ANO3, NOXA1, ATP6V0E2, ESAM, FANCA, GRK2, HTR7, PMPCB, FASN, CCDC144BP, SPEF2, FAM50B, RNF6, LRIG3, TNFRSF11A, GMPS, RAP1GAP2, KREMEN2, NCOA4, CXCL3,
CHMP6, FRMPD1, SYNGR1, MAGEB2, TAMM41, ITGA1, DEXI, INPP5D, WDR5B, AP4E1, BTBD18, DBNDD1, ANKRD31, IQCB1, IZUMO4, KRTCAP2, ATP6V1G2, NGFR, GLIPR1L2, RABGGTA, ZCCHC9, MTMR9, GAPVD1, SMCHD1, FA2H,
SRRM3, DENND1B, ZC3H12D, COBLL1, ANKRD44, DYRK3, ZNF829, PARM1, CHD1L, ZNF425, CNIH1, KCNJ6, CSNK1G2, PSMC3IP, NUDT16L1, UBFD1, ZNF385A, COQ10A, RHOT1, LUC7L2, PKN2, PXYLP1, PLEKHJ1, FABP5, RNF217-AS1,
LRP10, OCRL, C1QBP, SLC30A5, PXN, TIAM1, POLM, EXOSC6, QRICH1, MAT2B, SELL, ABCA15P, ZNF212, PPIF, HSPH1, C1RL, AURKAIP1, ENPP4, CRIPT, PCDHGA11, ZNF354A, SMARCD1, SLC16A14, HMSD, RIT1,
RAB1A, DLL4, CDC123, TPPP3, CENPBD1P, LSM11, CLGN, DET1, SLC37A4, ATP5ME, U2AF1, CAB39L, MELTF-AS1, RRP1, NMU, PEX1, SLC7A6OS, SMCP, CLDN6, RNF123, DHRS11, ZC3H10, LAMTOR5, MAPT, KIAA0040,
GOT2, PPAT, TUBGCP5, MAU2, HINT1, ABLIM3, TMC7, CERCAM, GGT7, KIZ, RPS3A, TOM1L1, SDC1, CUL5, COMTD1, CPEB3, QDPR, CD82, ICA1L, BCAS4, TOX4, SNAPC3, PHKG1, PKN3, THAP8,
SREBF2, DAZAP2, GEM, TRAPPC11, NDUFA6, KCNT1, C2CD3, TMSB10, DNLZ, EML1, MAP6D1, HNRNPUL1, TK1, DPH2, CRBN, LCN10, PPM1K, AQP3, ANK3, PDLIM1, TUBBP5, ZNF83, WRAP73, MSL1, MIR2277,
ANKRD6, ASAP3, NHLRC1, SCARA5, FGD6, ATAD2B, API5, TFAP4, CEP57L1, F13A1, PCM1, RFESD, SPECC1, NDUFAF4, SLAIN2, RCHY1, XPR1, ALKBH4, ZNF266, CASP3, CCDC149, RCAN2, FAM133B, TBC1D10B, RPS28,
LRRC36, ARG2, CPNE2, RPL39L, PCDHAC1, SRSF4, GUSBP4, EID2, MIR22HG, MEST, LPGAT1, AFMID, SYN1, ANKS6, TMED8, SNRPE, AQP11, ARL2, DDOST, EIF2D, GTPBP4, ZNF346, ABCA2, SSBP4, CPNE4,
ADAP1, MMAA, PINK1, TM2D3, UTP23, SLC14A2, HCG11, SETD1A, ARB2A, TRPC2, RGS7BP, CCDC7, SNAR-G1, PCNX1, TMBIM1, LPAR2, SAAL1, ADAM30, CT45A6, IRAK2, KCTD6, NEK5, PGAM1, ECI1, CHD9,
NPPC, TMEM164, TMBIM4, CNR1, ROR1, SCO2, CHAC1, EIF3G, GSTP1, PTGER1, CREG2, UBE2E1, TMEM150A, HEBP2, PCDHA2, PTPN9, PCDHB7, DTD1, OR2L13, SYPL1, ZNF512, STEAP1B, EP300, BAHD1, PELI2,
NR4A3, IPO9, DRC8, SORL1, FRY, MED12L, THAP3, MICU3, NOL11, COMMD6, APBB2, USP42, ATMIN, HDDC3, HCG25, APOO, MLNR, SLC31A2, ZNF268, DOP1A, FAM53B, CRCP, AGAP2-AS1, PIGC, TRAPPC5,
FBXO43, PRPF40B, STARD10, PDSS2, EIF1B, ZNF398, MTDH, PSMD6, GPRC5B, CELF5, PDCD11, PARP14, RNF135, ARV1, VPS36, NPDC1, SPRYD7, HBQ1, HIF1AN, DMAC2, SPECC1L, DRAM1, SLC35B2, CT45A1, IL12A,
MED17, PFDN4, SGPL1, MYSM1, ABR, MALL, HYCC2, SEC62, LYPLAL1, ZFP36L1, POLR2F, GUCY2EP, SPEF1, H4C9, CEP192, ZDHHC6, TRIM47, SNX18, HSD3B7, KCTD19, SNHG20, TMEM184A, DDX46, POLR2H, GNPDA1,
MIR330, HOXC10, ZFYVE19, SPINK2, ITPRID2, TICAM1, NEURL3, SOAT1, ARL8B, GTF2H2C_2, PREX2, SPOCD1, ZNF133, FLNA, ANAPC4, MKNK1, SH3BGRL3, UBE2Q2P1, TADA2B, THUMPD1, SUMF2, RPRM, NEXMIF, CDKN3, TTYH1,
ADAMTSL5, GRIN3B, ZCCHC8, HSPA2, TPST1, SOCS2, BNIP1, UQCRC1, INPP5E, BPGM, KRIT1, LIMK2, GTSE1, ZNF568, FAM120A, TMEM221, CHEK2, TBC1D25, EIF2B4, ARHGEF18, NEDD4, LRRC8C-DT, TAF1C, RSF1, HEXD,
SLC48A1, JADE1, MREG, FAF2, MLLT11, AAAS, RBM10, ZNF621, IFT38, KDM1A, WNK1, CES3, POLH, FAM199X, MAN2C1, PMEPA1, CD24, ZC3H7B, MLEC, GALNT16, MZT2A, DFFB, TAB1, TMEM97, MUS81,
SCAP, MDP1, MIR3661, DNMT3B, NCKAP1, TMEM11, KAT6B, TOMM22, EDAR, UQCRQ, ZNF384, STIP1, ZC4H2, GYS1, CLYBL, DNM1, TP53I11, TEN1-CDK3, QSOX1, CHRNB1, SYS1, TMEM120A, MED26, PBLD, OXR1,
NR2C1, MACC1, AHCTF1, DOC2GP, FKBP1A, PSAT1, WDR70, TUBGCP3, SARAF, MAPK1, IL15RA, ENOSF1, TNIK, TTC5, BCL2L1, ARL4A, RANBP9, NUP160, ATG16L1, ALAS1, TPGS2, PDRG1, MOB2, USP25, ATN1,
SLC25A22, CC2D1B, ZNF765, HOOK2, MIR1281, TAF15, ABHD1, RNASEH2B, SDHAP3, MRPL55, YIF1A, TRIM14, ZNF805, CRACR2A, FKBP1A-SDCBP2, MAPK1IP1L, ECHDC2, ZNF140, TGFA, B3GALT4, PLPP6, WDR41, FHIP2A, MYL9, MESTIT1,
TUBB2A, IRF1, SLC5A10, DGKD, SNRNP40, FAM171B, DRG2, HPS1, ACER2, PGD, UBE2O, PFKFB2, SNX2, ARPC1A, POLR2J, SLC25A5-AS1, SYNE2, HADHB, TBK1, INO80D, TMEM106C, DDX51, MTMR6, BCRP2, TNFRSF21,
B4GALT6, LRRC71, ANTXR1, STEAP2, TEX22, MIMS1, TSPAN16, CCDC163, NFS1, RPS20, TMCO6, DCLRE1B, VPS13D, ERMN, MTHFS, NTS, BMP8A, JAGN1, GNAS, DENR, DENND6B, PTGS2, BNIP3L, GPRIN1, KHK,
RAB11A, MAP3K15, CDC42BPG, IL1RAP, TMC6, KHDC4, CCDC63, TSEN2, ESPL1, INSYN2B, CATSPERD, ZNF589, DYNLT2B, NMUR1, GFI1, OAZ1, C1QL4, IARS1, SRXN1, FAF1, ABCD4, LIN7C, CAMK4, MED23, SPRYD4,
NCEH1, SDF2L1, PPP6C, KDELR1, ZDHHC1, ADORA2B, OTUD7B, DDX18, CYRIB, MND1, ALDH5A1, SH3KBP1, CYP2U1, SNX7, CRYBB2P1, CDS2, DENND4B, SRGAP3, UBA6-DT, EARS2, SSBP1, FNDC1, DUSP18, METTL5, NDRG3,
SBDS, RNF39, RNPC3, KCTD17, BOLA3, GFM1, RFC2, COL6A4P1, NDST2, BRD9, ILF2, NR1D2, GUCY1B1, TPTE2P1, PCDHB10, SEMA3G, PHLDA3, AHCY, SNAPIN, SAMD10, ZNF785, TBPL1, DTWD2, PTPRU, DCUN1D4,
RNASEH2A, SPATA20, MTERF1, MIR3196, LMO1, PPP1R14A, MIR197, CTPS1, LPAR1, RRAGA, TYSND1, MOB3A, OS9, EDN1, FCSK, SLC25A37, TUFM, CREBBP, KLHL3, NCOA5, HACE1, PCDH15, PTPRM, RFK, PPP1CA,
UBXN4, APBA3, CD274, BTBD1, ATP6V1C1, FGFBP2, PCDHGB7, PCNA, DHRS7, IBA57, HINT3, TMC4, SYNM, STXBP3, CEP120, MB, CBLN2, RPLP0, BICRA, SCAF11, SLC2A11, ZNF502, OCIAD2, NLE1, RPL7L1,
ASB8, CASTOR3P, AARS2, PRAME, OXTR, EIF5B, MIR31HG, MIS18BP1, LRRC4C, KCNN2, RPL36, MRPL34, DOCK6, COMMD2, TLR10, ZNF22, AQR, GDF15, RAB11FIP2, SLC25A38, POMT2, TTPAL, PIGO, HOMER3, RBM47,
BEND3, PIGU, HDAC2, TLR6, MECR, NABP2, MIR3188, DCTN1, YDJC, BAK1, ESR1, FAM66D, FADS1, RCC2, PAIP2, NAA20, CD1D, R3HCC1, SLC35A1, ABCA17P, CATSPERG, POGLUT3, PTPN18, UNC79, TSC22D3,
DPH7, SCN3A, TAF12, RAD21-AS1, PIP5K1B, LINC00466, FAM131C, SF3A3, MORF4L2, PSMD8, TIPARP-AS1, RPS15, ZNF593, FBXO7, RBPJ, PPP1R3D, WASHC5, PCP4, MAP2K1, BDH2, DPY19L1, NOD1, CSDE1, CAND1, YTHDC2,
CD300A, PLPP3, UBE2L6, ACOT13, PUS7L, SELPLG, EIF4E2, RPL26L1, POLR2J3, PRMT7, C2CD4A, GDPD1, PRR16, MIR301B, SNHG7, YKT6, SNX9, CCDC144A, CLUL1, ADAM32, RARS1, USP4, RNF138P1, OAF, CGB2,
FAM43A, PUM1, ERMP1, MIPEP, CERS5, FBXO42, DEFB123, SULF2, TCL1A, AMFR, SNX13, JAK2, STAG2, RNF216, PRSS50, IPO7, MIR152, OLFML3, PRR7, ERLIN2, DPP8, CCDC6, ZNF746, HEATR5A, POLR2J4,
NIPSNAP2, HAAO, EFHD1, ANKIB1, CUX1, BLOC1S5-TXNDC5, OSBPL7, EI24, VPS4A, IFFO1, WDR33, SUGT1P3, MTFMT, NKIRAS1, AXIN1, THOC2, CCT4, SNX19, GJC3, ADAM17, NDUFB7, FKBP3, KAT2B, PARP3, F2R,
HEXIM2, ZNF341, AGFG1, NRF1, POLR2C, PPP4R3B, RERE, ZFAND4, LAMTOR1, CSRP1, ANO6, CDC16, XYLB, NADK2, N4BP1, BLOC1S5, FXR2, SECISBP2L, GSTA4, TMEM205, CUEDC2, INTS1, MCF2L-AS1, RHBDD2, PPCS,
GATA6, BOLL, CDC73, RNASE8, SEMA6A, CSK, CASK, CAMK2D, CREM, THYN1, NOM1, KIAA1328, MRPL23, NAE1, CASD1, SAE1, ZSCAN12, TM7SF3, ZNF362, SPAST, DOK3, OVCA2, YTHDF2, DYNLL1, SCARNA2,
HAUS6, MICAL1, GGACT, CERKL, CILK1, GTF2E2, TMEM35B, ARAP2, CAPG, BBS2, PTPRK, PRKCG, RBM19, TLE3, UBAC1, MYH10, FZD5, ATP6V1D, ITM2C, RPL15, GULP1, RAB6A, SNORD1C, ANKRD52, MAPK8IP3,
HIC1, TSSK3, CETN4P, CLTA, ZNF114, RPL38, CENPV, TMSB4Y, ARHGDIA, ZDHHC7, CDCA8, DUSP12, ACBD6, ALG5, TRIM61, CPE, RNF216P1, ANKRD46, PCDHGC3, NIP7, WRNIP1, MRPS33, KLHDC2, RAB3IP, FOXA3,
AP2A2, KIAA1191, CCZ1, PPA2, NSG2, GOSR1, RUBCN, ZBTB45, SLC16A1, MIR138-1, GJA3, THAP6, KCNJ11, AFF1, KLHL27, FTO, NR6A1, PIR, TMEM145, IWS1, TXNRD1, TMEM63A, PPP2CB, SNCB, FANCI,
CTSC, ULK2, MNMIP1, UBE3D, ASF1A, GALT, B4GALNT1, COCH, COL8A2, ZNF740, CD46, ZNF205-AS1, CAPN1, ANKRD63, NCKIPSD, CLU, ANKRD2, SGCE, GSTM4, ATG16L2, TMT1B, PHLDA1, PRDX3, TTC21B, MMP10,
NAPB, NPY1R, TIMCC, TMC5, RAPGEF3, UTP6, MEAF6, ITFG1, RSL24D1, KCTD18, SLC16A9, CFAP58, TMEM170B, POFUT3, HACL1, CDK17, SEC14L1, LRRTM3, DNMT3A, SMPD2, STK4, NEDD4L, POLR3B, PABPC4, PAK6,
CT62, RNLS, RIMS1, MARVELD2, PRR5, CALHM5, EOMES, LRWD1, BCR, DDX47, RERG, STAG1, ITPK1, RWDD1, CEBPB, ADCK2, IRAG1-AS1, BRIX1, EXOG, MAP4K5, LINC00240, IGBP1, CCDC83, PDZD9, TIMP2,
POLR3E, POLR1F, VRK2, PCDHGA2, TCHP, MRPL58, OSBPL6, DPEP3, PLCXD2, ZNF767P, RSBN1L, ECE2, PHAX, ARHGAP40, KIF9-AS1, PARP1, ZRANB2, RPS4X, ZBBX, TMEM242, NDUFAB1, MRPL38, SLC11A2, EPB41L2, TMED3,
TAFA2, PTGR2, SPOCK1, NOCT, GATAD1, GRIK4, MS4A15, PCDHGA12, RAX, AGO1, GNAI1, IFI27L2, TMOD4, NLRX1, TYRO3, FAM161B, TRAM1, BLOC1S2, APOBEC3F, LPIN1, SLC25A51, ITGB4, SOS1, PREP, ARSA,
RWDD4, PSMB4, GGNBP1, VPS37A, DEF8, ARHGAP10, FAM162A, GOLM1, KRI1, FAM225A, LXN, NXPH3, RBM34, RBM17, GCHFR, NMT2, ZNF638, CCDC142, DENND3, BRD7, HTR1E, BCAR3, TMX4, PAICS, BATF2,
GLUD2, FRMD4B, GRPR, FAM3C, AKR1B1, IRF9, RBBP6, ZKSCAN7, ZNF611, TRIM59, ADGRG3, PEG10, CASP2, ANXA7, FBXO34, SLC61A1, PLXNB3, GALK1, ME1, APBB1IP, CAD, CATSPER4, SCRN2, TLL2, P4HA1,
FAM171A2, DAGLA, ACAT1, AKAP1, HCST, CEBPA
